Organism: Homo sapiens
Source: MSigDB 2026.2.Hs, GO molecular function

Members (28):
ANXA9, CHRFAM7A, CHRM1, CHRM2, CHRM3, CHRM4, CHRM5, CHRNA1, CHRNA10, CHRNA2, CHRNA3, CHRNA4, CHRNA5, CHRNA6, CHRNA7, CHRNA9, CHRNB1, CHRNB2, CHRNB3, CHRNB4, CHRND, CHRNE, CHRNG, DRD1, DRD2,
DRD3, DRD4, DRD5

Gene list: GOMF_POSTSYNAPTIC_NEUROTRANSMITTER_RECEPTOR_ACTIVITY
postsynaptic neurotransmitter receptor activity
Exact source: GO:0098960
